Organism: Mus musculus
Source: Enrichr library TRRUST Transcription Factors 2019
Set type: curated targets of a transcription factor
Resource: https://www.grnpedia.org/trrust/

Genes (11):
- Lhx6 (LIM homeobox protein 6)
- Epb42 (erythrocyte membrane protein band 4.2)
- Runx1 (runt related transcription factor 1)
- Arx (aristaless related homeobox)
- Glp1r (glucagon-like peptide 1 receptor)
- Tcf3 (transcription factor 3)
- Mafa (MAF bZIP transcription factor A)
- Bmp7 (bone morphogenetic protein 7)
- Igf1 (insulin-like growth factor 1)
- Nlrp2 (NLR family, pyrin domain containing 2)
- Fgf10 (fibroblast growth factor 10)

Set: LDB1 mouse
